Organism: Mus musculus
Source: miEAA, GO Annotations indirect mature

microRNAs (3):
mmu-miR-297a-5p, mmu-miR-129-5p, mmu-miR-24-3p

microRNA set: positive regulation of female receptivity (GO:0045925)
